GO term: flagellated sperm motility
Species: Macaca mulatta
Database: Gene Ontology annotations
Description: The directed, self-propelled movement of a cilium (aka flagellum) that contributes to the movement of a flagellated sperm.
Identifier: GO:0030317
Synonyms: flagellated sperm movement; sperm flagellum movement; sperm flagellum movement involved in flagellated sperm motility; sperm flagellum movement involved in flagellated sperm movement
Parent terms: is a cilium-dependent cell motility; is a cilium movement involved in cell motility; is a sperm motility
Child terms with annotated genes: sperm flagellum assembly (40)
Aspect: biological process
Evidence codes: IBA biological aspect of ancestor; IEA electronic annotation; ISS sequence or structural similarity

Genes annotated directly (2):
- CFAP45 (cilia and flagella associated protein 45): involved in, IEA; IBA
- TEKT3 (tektin 3): involved in, IEA; ISS

Genes annotated directly: involved in, IEA (64):
- ADCY3 (adenylate cyclase 3)
- AKAP3 (A-kinase anchoring protein 3)
- AKAP4 (A-kinase anchoring protein 4)
- ARMC12 (armadillo repeat containing 12)
- ATP1A4 (ATPase Na+/K+ transporting subunit alpha 4)
- ATP2B4 (ATPase plasma membrane Ca2+ transporting 4)
- BBOF1 (basal body orientation factor 1)
- CATSPER2 (cation channel sperm associated 2)
- CEP78 (centrosomal protein 78)
- CFAP107 (cilia and flagella associated protein 107)
- CFAP161 (cilia and flagella associated protein 161)
- CFAP20 (cilia and flagella associated protein 20)
- CFAP210 (cilia and flagella associated protein 210)
- CFAP276 (cilia and flagella associated protein 276)
- CFAP43 (cilia and flagella associated protein 43)
- CFAP44 (cilia and flagella associated protein 44)
- CFAP52 (cilia and flagella associated protein 52)
- CFAP58 (cilia and flagella associated protein 58)
- CFAP65 (cilia and flagella associated protein 65)
- CFAP68 (cilia and flagella associated protein 68)
- CFAP77 (cilia and flagella associated protein 77)
- CFAP90 (cilia and flagella associated protein 90)
- CFAP95 (cilia and flagella associated protein 95)
- CIMIP2A (ciliary microtubule inner protein 2A)
- CIMIP2C (ciliary microtubule inner protein 2C)
- DDX4 (DEAD-box helicase 4)
- DNAAF11 (dynein axonemal assembly factor 11)
- DNHD1 (dynein heavy chain domain 1)
- DRC5 (dynein regulatory complex subunit 5)
- DUSP21 (dual specificity phosphatase 21)
- EFCAB6 (EF-hand calcium binding domain 6)
- EFHC2 (EF-hand domain containing 2)
- ENKUR (enkurin, TRPC channel interacting protein)
- GK2 (glycerol kinase 2)
- HOATZ (HOATZ cilia and flagella associated protein)
- ING2 (inhibitor of growth family member 2)
- LRRC23 (leucine rich repeat containing 23)
- MNS1 (meiosis specific nuclear structural 1)
- NME7 (NME/NM23 family member 7)
- PFN4 (profilin family member 4)
- PIERCE1 (piercer of microtubule wall 1)
- PIERCE2 (piercer of microtubule wall 2)
- RIBC1 (RIB43A domain with coiled-coils 1)
- RIBC2 (RIB43A domain with coiled-coils 2)
- SEPTIN12 (septin 12)
- SLC22A16 (solute carrier family 22 member 16)
- SLC9B2 (solute carrier family 9 member B2)
- SORD (sorbitol dehydrogenase)
- SPACA9 (sperm acrosome associated 9)
- SPMIP11 (sperm microtubule inner protein 11)
- SPMIP6 (sperm microtubule inner protein 6)
- SPMIP8 (sperm microtubule inner protein 8)
- SPMIP9 (sperm microtubule inner protein 9)
- TBC1D21 (TBC1 domain family member 21)
- TEKT1 (tektin 1)
- TEKT2 (tektin 2)
- TEKT4 (tektin 4)
- TEKT5 (tektin 5)
- TEKTIP1 (tektin bundle interacting protein 1)
- TNP1 (transition protein 1)
- TSSK4 (testis specific serine kinase 4)
- TSSK6 (testis specific serine kinase 6)
- TUBA4A (tubulin alpha 4a)
- ZMYND12 (zinc finger MYND-type containing 12)

Genes annotated directly: involved in, IBA (16):
- DRC4 (dynein regulatory complex subunit 4)
- TMEM232 (transmembrane protein 232)
- LZTFL1 (leucine zipper transcription factor like 1)
- CIMAP1A (ciliary microtubule associated protein 1A)
- SPEM1 (spermatid maturation 1)
- STPG3 (sperm-tail PG-rich repeat containing 3)
- ROPN1 (rhophilin associated tail protein 1)
- CATSPERE (catsper channel auxiliary subunit epsilon)
- CIMAP1B (ciliary microtubule associated protein 1B)
- DNAH1 (dynein axonemal heavy chain 1)
- NME8 (NME/NM23 family member 8)
- TXNDC2 (thioredoxin domain containing 2)
- QRICH2 (glutamine rich 2)
- CATSPER3 (cation channel sperm associated 3)
- ROPN1B (rhophilin associated tail protein 1B)
- ROPN1L (rhophilin associated tail protein 1 like)

Genes annotated directly: involved in, IBA; IEA (14):
CABS1, CATSPER1, CATSPER4, CATSPERZ, DNAAF6, DRC7, EFCAB9, EFHB, IQUB, SPAG8, SPMIP10, TTC21A, TTLL3, TTLL8

Further genes annotated to more specific terms (25):
ARMC2, CCDC146, CCDC181, CEP131, CFAP157, CFAP206, CFAP47, CFAP54, CFAP61, CFAP97D1, DNAH3, DNAH7, DNALI1, DRC9, DZIP1, LRRC46, MEIG1, RSPH6A, SPEF2, TPGS1, TTC12, TTLL1, TTLL5, VDAC3, YIF1B
